Set: rad-54
Species: Caenorhabditis elegans
Database: WormEnrichr library PPI Hubs BioGRID 2018
Set type: interaction partners of the named gene

Genes (11):
- ctsa-1.2 (Serine carboxypeptidase ctsa-1.2)
- eef-2 (Elongation factor 2)
- F37A4.1 (alpha/beta hydrolase)
- gmap-1 (GM2 Activator Protein family member)
- lst-1 (Lateral signaling target 1 protein)
- npp-11 (Nsp1_C domain-containing protein)
- rad-51 (DNA repair protein RAD51 homolog)
- rpn-8 (26S proteasome non-ATPase regulatory subunit 7)
- tag-52 (Putative protein tag-52)
- Y102A11A.2 (Chromatin-remodeling ATPase INO80)
- ZK1067.3 (uncharacterized protein)
